H3K27me3 endothelial cell of umbilical vein hg19 (part 2 of 2)
Homo sapiens, Enrichr library ENCODE Histone Modifications 2015

Set type: genes marked by a histone modification in a cell type, from ChIP-seq
Resource: http://genome.ucsc.edu/ENCODE/downloads.html

Genes, continued:
TCEAL5, FBXO6, PDZRN3, SLC2A4, KIAA0319, PTGER3, PRSS22, GATM, PCDH20, LOC285547, PRMT8, SLC7A14, CLVS2, POM121L2, TCF24, SLC38A11, IQCJ-SCHIP1, TNK1, HSF4, SLC6A5, ZNF516, MEIOC, DDX3Y, LVRN, MIR504,
MIR9-1HG, C5orf52, FAM234B, VSX1, TIAM1, YPEL4, LOC100130231, DLX4, LINC01512, NPY, TBX5, WNT10A, PROM1, CCDC178, PFKP, L1TD1, RAMP2, GPM6A, PITX3, CRYBA2, LRRC30, GABRA2, CDH23, IL2RG, MIR663A,
CHRNB2, GADL1, TBC1D1, PCDHGA10, SPAG6, HOXD13, LOC643387, DMRTA2, PRKAG2, RSPH4A, HTR5A, NMRK2, PNCK, COL19A1, KIRREL2, STK32A, EGFL6, C2CD4A, TMEM8B, LOC100190938, LOC440461, TMEM176B, CNBD1, LRIT1, HS3ST6,
TIGD3, PGLYRP1, EVX1, LAMC3, LAMA2, FEZF1, FOXD2-AS1, SFRP2, CCDC39, TTLL10, STK33, AIFM3, ANKRD18DP, RSAD2, B3GALT5-AS1, SDR42E1, PRG2, P2RY6, CFAP100, WNT7B, ADAMTS12, ENPP5, MEOX2, KCNJ12, TTTY15,
LOC100144604, TMEM51, SLAMF1, MCF2L2, ILDR2, LOC644189, SEZ6L2, GHRH, MFSD6L, CDKN2A-AS1, KIT, OTX2, TUFT1, CXCL12, RGS6, AGAP2, ZNF365, PALM3, MAT1A, CPLX4, VSTM2A, MAJIN, CCDC124, LHFPL7, RPL5,
KCNJ9, MMP25, ADCYAP1R1, SHISA9, HMX2, MIR3687, PLBD1, KIF5A, DIPK1C, BHLHE22, DOC2GP, PROK2, CFAP69, GNG7, LOC283481, MIR1-1, DUOX1, SAMD12-AS1, COL24A1, SERPING1, GUCY1A1, PPARG, NIM1K, SLC4A10, PODN,
GRID2, FZD9, ZNF662, GALNT5, KIF1A, GPR15, KLK10, LGI3, RIMS1, SPTBN4, CRX, CACNA1A, NCAM1, FLT4, EDDM3A, WWC1, KCNJ3, RNF182, SNX22, REM1, ELOVL7, NKAIN2, AP1M2, CADM1, PRUNE2,
PUS3, USP2, ADAMTS17, STAC2, TFAP2B, KLC2, AIM2, IQCF3, LINC00310, PTH2, KCND2, NTN4, ASCL4, TMEM132E-DT, SAMD11, NKAIN4, HAS2, SLFN12L, LOC283856, KCNK15, SYT5, MUCL1, CNR1, DNAH2, TM6SF2,
NPTX2, ITIH6, MSX2P1, CR1L, OTOP1, SLC15A2, PPFIA3, BDNF, PRODH, LOC100133286, TMEM145, PRKG1, WNT9B, ADCY2, EBF2, ASB16, GRB7, CTSL3P, SYPL2, ADAMTS19, CXCR4, ANKS1B, ANKRD18A, B3GNT7, KANK1,
NMU, RALYL, PGCKA1, FGF19, CALB1, RAB11FIP4, PDE4B, REEP6, LOC100506068, ARC, PGAM2, RTN4RL1, EPCAM, MARVELD3, CSMD1, GRIN2B, DLL4, MFAP3L, DBX2, SLC8A2, RIIAD1, NEFM, MIR196A1, MYOC, SYN2,
FCGR1CP, LOC100128264, PLCE1, LINC01558, FBXO39, FAS, VWC2, KCNQ3, SLC4A11, LONRF2, PLCH1, APOE, IKZF1, SINHCAF, SV2B, NANOG, GLYATL1, VAC14, COCH, KATNAL2, GPR84, GPRIN2, HCN2, ROR2, PDGFRL,
SDC3, MYO5B, NTN3, MLPH, FAM3B, OR56B1, MPZ, TMEM121B, MARK2P9, CA14, ZNF420, SIX3, COX6C, WNT2, FXYD6, CYS1, PRDM14, RUNDC3A, COXFA4L3, MIR4422, FOXI2, DGKK, SGSM1, DIRAS2, C14orf39,
GIPR, SLC15A1, BARX1, DPPA5, NIBAN1, GRIK3, CDS1, SYNPR, CCDC175, ATP8A2, KCNH2, CYGB, ADGB, GPC5, ACAN, CDKL5, LOC641518, EFNA2, RBM11, C1QTNF2, INSL4, WNT5A, HIF3A, EML2, LAX1,
C5AR1, LOC100507421, GPR101, SMARCD3, PRSS16, WIPI1, ASIC2, NPY4R, MT1H, CYP27B1, SPOCK2, PIK3R5, SH2D7, FLJ44511, FBXO27, KIAA1958, RCAN2, HEYL, RASGRF1, MFSD6, IP6K3, MYBPC1, DGAT2, EMX2OS, AKAIN1,
LOC100505806, CHN2, AEBP1, GRIN3A, PTN, OR4D5, GAST, TMEM235, ERG, RBPJL, LOC389493, ACER2, GPRIN3, MIR1253, EGLN3, LINC00473, VSIG8, PCDHGA5, CHST6, OVOL1, THRA, GNG8, ZFHX4, RASL12, AQP3,
RGS14, DGKG, CRYGA, OSR1, BMPR1A, INA, GPR50, LYPD5, BEX5, COG2, RYR3, FZD10-AS1, LYNX1, MOGAT3, LOC63930, TNFRSF9, RNF144A, PDE4DIP, SLC24A3, RCSD1, CPN2, SLC6A1, AHSP, G0S2, PAX9,
IRX3, OLFM3, ZCCHC12, COL26A1, SEZ6L, ADAMTSL4, NECAB1, LOC146513, CPEB1, AIF1L, AMER2, FANK1, OR8D4, MYCL, SCN9A, TBC1D30, JPH4, PP12613, MLC1, REST, HSPA4L, MIR203B, TRIM36, MIR375, TCEAL2,
MKX, IRS4, CCDC141, SRGAP3, NGF, KCNMB4, PLK5, OXR1, PRDM16-DT, GAS1, VENTX, CPE, ZNF473CR, GJA5, SLC18A3, ZFR2, TMEM196, CXCL10, LOC646862, TTYH1, RSPO4, STOX2, SLC30A2, PAMR1, INHBB,
DLEC1, NACAD, ARNT2, OR5B3, L3MBTL2, MIR3648-1, DMRT1, SLC7A4, STEAP4, ABCC13, ATCAY, SP7, INAVA, CPA3, HOXB13, DTX1, SYTL5, GRTP1, NCALD, EPHA3, OTOP3, NOTUM, CFAP90, C9orf50, ENTREP1,
PHOSPHO1, NKX2-5, PPP1R3G, POU3F4, OCA2, RSPO2, SYT17, IL12B, SOX8, PROP1, DMKN, TMEM132E, CORIN, PARP8, ELMOD1, SRRM4, IL1RAPL2, DOK7, EYA4, NAALADL1, CDH18, C16orf89, FOXO4, MAPK8IP1, PCDHB18P,
GUCY2EP, GABRR1, AGTR1, IQGAP2, ADCY8, APCDD1, ZNF660, CYP11A1, AP5M1, CLIC6, IQCH, COL7A1, PCDHGC4, IGFBP5, ST6GALNAC2, CRYBB2, COL23A1, GOT1L1, LYPD3, GFPT2, TCP10L, ONECUT2, COL16A1, PROKR2, WNT7A,
FAM201A, GPRC5C, CCK, C1QTNF1, IRX2-DT, HS3ST1, SNORD2, RASL10B, HAR1B, NPNT, BAALC, NEUROD6, BRSK2, PCDHA1, IGFL3, CRB3, MAST4, RBM20, FRMD4B, EPHA6, KRTAP3-3, ICAM5, PDE2A, CYP4F22, RNF39,
SPI1, SLC10A4, ADGRA1, SAA3P, MIR4518, MGC45800, SCTR, PIK3CD, SLC38A5, LANCL3, UGT3A2, CYP26B1, SNX31, CIZ1, CWH43, PGAP4, PAK5, KCNIP1, PAX6-AS1, LALBA, UPK3A, ANOS1, ICOSLG, CDH1, MACF1,
ASCL3, GALNTL6, CCDC8, COL25A1, DACH1, EBI3, SFRP4, CAMK2N2, IQSEC1, INSYN1, TPPP, SYT7, CRY2, FBXO16, FA2H, SPP2, GPR156, SLFN14, CALHM6, MEIS3, SLIT3, KCNN1, GABRB1, CA12, INSM1,
ANXA2P2, SRY, PAK6-AS1, MBP, CCND2, ALKAL2, PLXDC1, CDHR1, IL17RB, SMIM10L2B, GKAP1, LARGE1, PPP1R36, ARX, NAT8B, ACP5, HNF1B, GAL3ST3, MCF2L-AS1, ROCK1P1, CDK15, LOC100132891, RAB6D, ZNF204P, DGCR5,
C1orf185, ETNPPL, EPO, C2orf15, HUNK, LOC728739, DAO, LOC389023, ISM2, WDR72, TMOD1, LINC00475, NMBR, TULP1, DRD4, TMEM59L, TLCD3B, MIR129-2, FEZF2, PRPH, CERS4, BARX2, SLC27A6, LRRN4, NR2E1,
NOS1AP, NALF2, LRRCC1, SLC5A8, LOC728392, ONECUT3, MGAT5B, TMEM108, KCNQ2, CNGA4, ANO5, LOC284395, CXCL14, IRF4, AOX1, IRX6, LOC645206, IQCJ, CNN1, CLDN1, THBS2, KCNB2, CLUL1, FOXE1, RTBDN,
CDH6, GABRR3, LGR5, SLC30A3, DEPDC7, FAM43B, HAAO, ALOX12P2, HOXD10, BDH1, SLC38A3, TAFA4, ATP1B2, ITGA11, TMEFF2, CDH4, MIR4699, MIR20B, CPNE7, MUC4, EMILIN3, SGCZ, FGF20, CLCNKA, GPR62,
KRT18P55, STK3, L3MBTL1, TMPRSS13, PATE1, GABARAPL3, CRHBP, TMEM229A, CH25H, DMRT2, STC1, GABRA4, DLX6-AS1, ADCY1, TMEM121, CLDN9, MASP1, MOS, MIR4443, KCNK1, DSCAML1, ADCYAP1, CRYBG1, SLC36A3, KRT72,
TLX3, M1AP, LINC00954, DYNAP, NOSTRIN, CRACDL, PHF21B, CMA1, HECW1, LOC100129662, LOC100287814, RLN3, NPFFR1, GLIPR1L1, CFAP97D1, TAS2R9, ITGAM, TMEM61, ATP2A3, CLRN2, FOXD4, NEUROD2, SNAI2, CYFIP2, LOC285626,
ARHGEF19, KCNC3, MIR2117, MIR4666A, HCRTR1, GPR148, LHX8, DCHS2, OR9A2, SALL3, XKR5, CRCT1, MOGAT1, REEP1, CKM, NPPB, UNC45B, CTSH, PIANP, PMCHL2, ASTN1, IDO2, MPP2, FGF3, NRN1,
TTC22, LOC649133, PHOX2A, PLEKHG7, IQUB, CLRN1, EXOC5, CRISPLD2, TTBK1, PLAAT5, RND2, ATP1A3, G6PC1, RAI2, OTX2-AS1, PLAC9, CFAP58, GLDC, IL11, RBM46, ZPBP2, KCNS3, JAKMIP1, NODAL, DEFB132,
PTCHD3, CELSR2, NOBOX, SORBS2, GSTP1, CARTPT, ST6GALNAC5, OPRK1, DLK1, DIRAS1, ARL5C, FOXE3, LOC100652791, ASB15, EYA1, GDNF, DPY19L2P4, SIGLEC6, DUSP19, ZAR1, CDX1, HS3ST2, TRO, OLFML2A, AKNAD1,
HTR6, LOC284798, TMPRSS6, MBNL2, GPC6, BLVRB, TMEM200C, SOX3, AHCY, RGS16, CACNA1D, DGKZ, PRDM4, DCLK1, CRYAB, TCHH, PPP1R15A, DLG3, MIR18B, MOXD1, ASB2, DNAH6, PCDHGA2, RUNDC3B, MAP2K4,
MLLT10P1, GPR12, DOCK8-AS1, LOC100507055, CHP2, TCF15, LOC643623, ANKRD34B, F13A1, MAOB, PTP4A1, SELENOV, GPR6, NUP210, ATP2C2, CLPSL2, EPHA8, CXCR5, PAX6, ANKRD34C, LOC100131320, VIPR2, TERT, CDC123, RASD2,
UGT8, FOXL2, LOC100130148, PDE8B, ZNF883, PON3, FRMPD4, CALCR, RHCG, GRM7, MIR190B, ELFN2, TCEAL6, LIPE, PRDM8, SCN4B, CSMD3, NTSR2, RPS27L, ADRA2B, CLMP, DISP2, P2RX5, HDHD5, GUCY1A2,
MIR4536-1, UCHL1, DACT2, NMNAT3, IKZF3, SPIB, LPAR1, ZBTB8B, LRRC8A, HID1, CA7, BMERB1, MSX2, LINC02872, RPRM, RORB, NBL1, ASB13, ZFP1, POU4F1, LARGE2, SYT6, SLC16A9, ESR1, PCDHGA7,
GLP1R, PRR15L, AMPD3, MIR4277, LOC440896, FMN2, KIAA0408, LOC100128977, HOMER2, FAM120A2P, ENPEP, FABP7, COX6B2, SPSB4, C1QTNF4, CDA, EMBP1, PCP4L1, PRRT4, SMIM43, PARM1, LOC641515, SP8, NEO1, ATXN7L2,
SYP, CDH7, GLB1L2, SMTNL2, CCDC183, BAALC-AS2, LORICRIN, CRABP1, MIAT, WDR31, UNC5C, ZRANB2-AS1, IFNA22P, ALKAL1, SESN3, MIR9-1, VRTN, NPHS1, KANK4, JPH3, RAMAC, FUT3, LOC729080, DMD, PIP5K1B,
NHERF4, FLJ43390, COL6A5, ADAM8, LHX3, LUZP2, DNER, C3orf70, OR10AD1, ILDR1, NTN1, BMP8B, LOC100288524, CD79A, FAM149A, TSC22D3, MELTF, MIR1324, JADE3, SLC7A3, HERC6, PDX1, SHISA8, UCN, SLC16A12,
RTN4RL2, TNC, GNAO1, KY, SYT9, OTOS, SFXN3, EFS, ZPBP, LRRN2, DOCK2, TSHR, MACROH2A2, FGFR2, SYCP1, FOXN4, KCTD8, FGF14-IT1, ZYG11A, JPH1, TNFRSF19, HAND2, JPH2, FGF13, PCDHB2,
SLC27A1, BEAN1, SPECC1, VMO1, TSLP, PIK3AP1, GRIA2, PRR18, ECEL1P2, SAXO5, SLN, NPY2R, FAM124B, FBLN5, C1QL4, SLC44A3, EOMES, TSPAN33, LRRK2, SCGB1D4, SVEP1, ACTN2, VLDLR, ERBB4, PARD6B,
TTC39A, LOC389458, CDH3, MIR3621, ADD3, RERG, SLC12A8, FYB2, FXYD7, ZMAT4, SORBS3, MYOCD, SPTLC3, TMEM51-AS1, CNNM1, VCAN, CXCL17, ALPL, RAB3B, BSN, PHACTR3, LAMA1, FBXL16, CXCL16, MAP7,
WDR17, SDK2, IFNLR1, FOXD3, LOC100131234, SNX12, NOXO1, SHOX2, DBX1, LOC151658, HAMP, MAFA, TMIE, CRABP2, MAL2, LOC401074, RNF32-DT, LOC389033, LRRC37A5P, CDH11, B4GALNT2, TSGA13, PCSK2, RTN1, NAP1L2,
HES5, CLEC2L, SLC4A4, TMEM202, PDZD7, PLPP2, MRGPRX2, RETN, LOC100289656, VSX2, WNK4, PGGHG, IGFBP2, TSHZ2, COL4A3, ADRA1A, FERMT1, CD38, TNFSF9, TEX26, TIMP3, GABRB3, ZSCAN12P1, SALL2, PHGR1,
CNIH3, LOC253573, FABP2, CCDC177, SLC17A7, KRT222, EPHB6, CD70, ZNF804A, GARIN1A, MYLK, GALNT9, TMEM26, ATP6V0A4, OLFM1, PLCXD1, CHDH, GSC, ANGPT4, PTGDR, FAAH, GNG2, IGF2R, NXPH1, KCNF1,
GREM1, ZNF415, LOC284801, VWA3B, MAN1C1, PRSS12, RNF222, ROBO3, MIR106A, DLEU7, FGF11, RCOR2, SCRT1, FGF10, GLI1, ANKUB1, OXTR, STMND1, PKDREJ, WRAP73, MIR4787, AMDHD1, SLC51A, FGF23, RAX,
PCDHGA1, CYP4X1, B3GNT9, RHBG, BAIAP3, ADRB3, POMC, FRMPD1, MEFV, CMTM2, MS4A2, RIPPLY3, CHGB, NOL4, CAMK1G, GSK3B, NKAIN1, CYP2J2, ZBBX, IL10RA, THY1, SCGB2A1, SLC8A3, HMGCLL1, TFCP2L1,
IL17REL, DLX5, EFCAB12, MYCNOS, RFX4, NTNG1, WNT6, NWD2, ISLR2, HSPA7, PRDM7, IRF5, KNDC1, ARAP2, KCNJ8, ITGAL, SCN2B, RIPK4, SLC27A2, FGR, HSPA12B, LY9, CACNG1, ZNF577, NRG1,
ABCC8, FLJ22184, GRM3, ABCC3, CMKLR1, GALR1, CPZ, RTN4R, ERVMER34-1, GRIA1, CCL3, HSPA12A, CORO2B, ANO1, LOC339926, LGALS12, TBL1Y, BRINP3, FOXD4L1, CACNB4, C3orf36, CEP162, MIR19B2, PRKCB, FOXI3,
MAPK8IP2, FZD7, PRR35, SOWAHA, HERC5, C20orf202, KCNV1, ANKRD29, PSKH2, ABCC11, NKX6-2, AVPR1B, FGD3, LINC02381, SFTPD, LOC392232, CDIP1, GRM5, UNC5D, TBXT, UTS2, KRTAP2-1, IRX1, B3GAT1, PLXDC2,
PTPRZ1, RNASE10, TCEA3, TMED9, MMD2, PTPN3, CTTNBP2, AVP, GPNMB, STK39, NOTO, SPATA31J1, OR1N2, BPIFC, CPB1, TUBA4A, ITPRIPL1, IBSP, HS3ST4, ASPG, IFI27L2, HCAR1, ACKR2, PKD2L1, BHLHE41,
SLC2A14, NFE2, SIM1, LOC200726, VGF, TXLNGY, SYT14, SCAND3, PCSK6, ABCG4, MAPRE2, ZNF503-AS2, CCDC63, BPIFB1, CIMAP1C, ZNF395, KLC3, NDNF, PLEKHD1, KLF8, SOD3, TNFRSF18, NPY1R, DAB1, FGFBP1,
EIF4E3, SKOR1, RPL18A, ZNF595, ZNF154, ALOX5, SLC35F3, KCNA5, LOC388553, CPAMD8, GLS2, CLRN1-AS1, KRT24, OR10V1, CNTN5, DRD3, CXCL9, SLAMF7, PTPRN, PKP4, LOC143666, PRDM12, KCNQ1, ADD2, SLC4A3,
GPR39, GPR83, TFAP2D, SYCN, THEM5, ROPN1, KLHL1, CR1, PRND, LITAF, PLCG2, KIAA1217, NREP, LOC100506428, NRXN1, GRHL2, NFASC, KCNK4, BTC, MAPK4, ADORA2A-AS1, NRK, ERN2, FGF17, ADGRB1,
CSMD2, TMED3, NGB, BSN-DT, TAFA5, LRRTM1, RUBCNL, GLYATL3, MIR4652, CITED1, SLC5A1, UMODL1, CABP7, SCGB2B3P, PROK1, ITGB4, MIR124-1, GUCY2F, MYH11, TSPEAR, MCF2L, LRRC31, MIR363, C11orf87, ABCB4,
ANKRD36BP2, CISH, SLC7A10, DBNDD2, LRRC4C, SHH, LYPD6B, RPS6KA6, DNASE1L2, CCDC180, LRRC74A, EML5, MICOS13, DYRK4, TMEM266, ACHE, SALL1, SLC16A10, BMP3, PTCH1, ADGRB2, NID1, TMEM130, LOC145663, USP50,
HCST, AP3B2, HLA-DRB6, ARHGAP44, PCDHB4, CACNA1B, PAPLN, ADAM5, MATN4, ODAPH, NPPC, HOPX, LOC253962, PCOLCE2, KCNIP4, LOC728012, IGDCC3, PRRX1, NPL, SHISAL2B, SHC2, MMP23B, FGF14, UST, LMX1A,
MIR1258, DOCK5, USP44, COXFA4L2, GRK3, PDZD4, SUSD4, ACTC1, NBPF10, CMPK2, L3MBTL4, ANO9, NPM2, HOTTIP, CILP2, KCNH4, SH3GL2, CLEC12A, APC2, CDH22, BSX, RASGRP1, STXBP6, ETS1, CIMAP3,
ZNF385B, CNPY1, PAPOLB, MS4A3, PRSS41, ALPK2, CSPG5, BOC, KCNT1, NKD2, ZIC5, FAIM2, INSYN2A, FAM13C, GSC2, PFN3, TRMT9B, RASAL1, PALM2AKAP2, RASL10A, TNFRSF8, NEIL1, HCG4, OXT, SPATS1,
ANO3, SMARCA1, LINC00092, CD300A, CACNA1H, ZNF418, ITM2C, C2orf80, APLP1, NLGN4Y, PRELP, ZNF385D, SYMPK, CHST9, LOC153469, CAMK1D, CTXN3, CCDC88B, ROBO1, MIP, METTL21C, SLC6A7, MTNR1B, KCNS2, C3orf52,
SYNGR3, CHAT, GOLM1, WNT9A, MIR146B, PRKAA2, NSUN7, BICDL2, FOXB2, LOC100507050, NAT16, SECTM1, GSX2, DOK6, STUM, CELF3, ENTREP2, NTS, SPRN, RIMKLA, INSRR, TRPA1, MIR2110, LOC286189, LOC100288748,
KCNMA1, PLEKHG6, NKX2-2, RDM1, WIF1, RAB39A, TREML1, LOC643201, PDIA3P1, LOC100129620, HES7, CLEC4G, UBE2QL1, SFXN1, SNTB1, LRATD1, MGC2889, FIGLA, OLFM2, SBK1, BHLHA9, WNK3, ABTB3, CRB1, CNTN1,
FREM2, PCDHA13, PRDM13, WSCD2, RHAG, MOB3B, ADAP2, PPM1N, SEC14L4, OTOP2, CHRM1, MXRA5, ADAM12, HAPLN2, CLDN3, ZDHHC22, FAM20A, RGMA, SLC34A2, KCNA3, SLITRK3, SLC18A2, CYP19A1, SLC43A3, ADAMTS2,
ASIC4, LINC00273, PRR5-ARHGAP8, BDKRB2, XKR4, LIX1, PLEKHH2, CTNNA3, CTXN2, MCOLN2, FUBP1, CKB, LOC442421, LOC100507588, AK4, KBTBD11, DAPL1, GIPC3, PODXL2, LMO1, RDH16, GASK1A, TGFBI, ALDH1L1, TTC9B,
DPYSL2, LOC407835, HBM, LOC338651, SCN10A, SCT, NEFH, PGBP, CAMSAP3, KSR2, RIC3, SFTPC, AEBP2, CLUHP3, B4GALNT4, CA4, MIR4520-2, PLA2G3, MIR4500HG, RPS6KA2, MARCHF9, RARRES2, FNDC5, MAGEE1, LOC643988,
HAS1, LOC653486, LOC100132781, NOTCH3, HAND1, INSR, PLAGL1, SLC13A4, LHX1, C3, BTN1A1, CAMK2B, PCDHAC2, SYN3, COLEC12, WT1-AS, TRH, HS3ST3A1, KRTAP10-7, FOXF2, SMOC1, CHRD, CD34, ZMYND15, KCNJ6,
LOC100130581, FZD3, CCDC184, GFRA1, PLCL1, KCNIP2, LOC643802, MYO1F, SNORD26, GABRQ, CLXN, WFDC1, PCDH8, KCNH8, MIR148A, DOCK10, NPBWR1
